# Adenocarcinoma of appendix

Organism: Homo sapiens
Source: DisGeNET, all sources
Class: Neoplastic Process

Score below 0.1, mostly text-mined (6):
CDX2, KRAS, TP53, TWIST1, VEGFA, CD274

UMLS: C0238003
